Organism: Homo sapiens
Source: ChEA3, GTEx co-expression library
Content: the 300 genes whose expression follows the factor's most closely across GTEx samples

Co-expressed genes (300):
UQCRB, COX7C, ATP5MG, ISCU, NDUFB1, ABHD10, NDUFC1, DHX8, NDUFS8, ATP5MJ, COX6C, ATPAF1, NDUFA5, MTFR1L, ATP5IF1, LDHB, NDUFA1, NDUFA11, NDUFA13, NDUFB4, MOCS2, SMIM30, NDUFB8, NDUFB2, PARK7,
UBL5, LYPLAL1, ATP5F1E, SRP14, FN3K, ATP5ME, ATP5PF, ATP5MK, NDUFS5, PHPT1, PTGR2, NDUFB5, RAB35, DNAJC19, ATP5F1A, COXFA4, ZNF800, COX5B, MSRB2, NDUFB7, MPC1, NDUFA3, MSI2, FGF12, CDH2,
ZNF404, COX4I1, NDUFA8, APOO, CHLSN, BACH1, ZSCAN16-AS1, ATP5PO, MICOS10, COX7B, ATP5F1C, PRDX2, DDO, NDUFAB1, TMEM126B, CD44, UQCR10, MDH1, EID1, CAPS2, TMEM129, KAT6A, DGLUCY, UQCR11, IFT27,
COX17, NEBL, POMGNT1, SLC2A11, PPM1K, SLC4A3, NDUFV1, NENF, COA5, TUT7, SCOC-AS1, MRPL41, SNHG33, DAND5, DMAC1, B3GALNT1, ZNF410, CBY1, MICU2, KDM5A, TLCD5, RNF207, MCMBP, GATD3, ATG7,
VTI1A, UQCRQ, UQCC1, CD99P1, SRP14-DT, POLR3C, BAZ1A, MISO1, PTCD3, UQCC2, UQCC5, SERPINB8, GNAI3, MRPL50, CTDP1, NDUFA6, MRPL57, ZNF302, OTUD6B-AS1, ATP5MF, VPS45, BCO2, ZNF398, MRPS26, SP1,
NAXE, NDUFA2, TMEM14B, TMA7, ZNF680, RTL8C, PEBP1, GMEB1, IGSF5, TXN2, NDUFB6, CISTR, LRRC49, TNNI3K, HINT2, SIRT3, TMEM178B, COP1, OCIAD1, SRP9, CSDC2, ZNF415, TIMM21, NDUFB3, SLC30A9,
RWDD3, NDUFA10, ATP5MC1, S100A1, SOD1, SNRNP25, NME3, UQCRH, ATXN3, MTIF3, ARL6IP4, ATP5PD, ADAM17, GATAD2A, STAG1, FUNDC1, ABHD14A, PDE1C, COX8A, RNF169, ATP5MC3, NDUFC2, IQGAP1, SNTA1, SCAF4,
KDM7A, MT-ND3, BLOC1S3, ANO10, TIMMDC1, CHIC2, HHATL, NOTCH2, AUH, MRPL16, CHCHD10, C3orf18, TLE5, NFS1, MCRIP2, ATP6V0E2-AS1, RAB28, PPP1R26, ELF4, SELENOK, RNF135, ATP5F1D, SLIRP, THYN1, MT-ATP8,
ZSCAN25, ACADM, SMARCD3, CRIP2, MED13L, ZNF217, ECI2, NDUFS3, NDUFA12, TLE3, PRDX5, ETFB, COX14, RNF111, USF2, ATP5MC2, COX6B1, ZNF271P, MRPL35, CDK12, NAV2-AS2, NUDT16L1, WDR55, R3HCC1L, FHOD3,
RIPK1, SLC25A4, LYST, COQ10A, SLC41A1, ZSCAN18, PPIL1, BRPF1, CYCS, AXIN1, BOLA3, H2AZ2, SRPK1, ARV1, PRDX3, BORCS7, RD3L, POP5, TNFRSF10A, N4BP1, GCC1, EIF1B, TNNT2, CLIC1, DRC4,
PPP2R1A, ABHD5, ZNF780B, BRD4, MYBPC3, ZNF526, PRDM4, CEBPZOS, SELENOW, PRTFDC1, MZT2B, TOP3A, RYR2, ZSCAN30, COQ9, ZNF598, NKX2-5, NDEL1, CARS1, CASP4, MRPS14, ZBTB24, LRRK1, AQR, CHCHD2,
SNW1, ELF1, GALNT16, MRPL34, COX7A2L, NDUFS6, TMEM161B-DT, ZNF710-AS1, SLC25A11, PLA2G12A, COQ3, SEPHS1, P4HTM, ATP5PB, IFT46, TMEM67, TMEM9, LSM3, DRC8, NDUFB11, SSTR5, MKKS, SKP1, IMMP1L, DECR1

Transcription factor: HMGN3 (high mobility group nucleosomal binding domain 3)
